# Opioid prodynorphin pathway Homo sapiens P05916

Organism: Homo sapiens
Source: Enrichr library Panther 2016
Set type: genes taking part in a curated pathway
Resource: http://www.pantherdb.org/pathway/

Genes (18):
VAMP8, GNAI3, PDYN, VAMP2, STX3, OXT, GNAO1, GNAI2, AVP, VAMP1, SNAP29, SNAP23, GNAI1, ADCY7, OPRK1, ADCY2, VAMP3, SNAP25
